# smoking

Organism: Homo sapiens
Source: Harmonizome dataset GeneRIF Biological Term Annotations
Set type: biological term
Association: gene-biological term associations from literature-supported statements describing functions of genes
Measurement: association by literature curation

Genes (385):
CFTR, ABCC2, GSTO1, AR, IL1B, MIR124-3, MIR101-1, CSH1, STK11, CHRNA7, ERCC5, FGFR1, AK1, TG, RXRG, CCL2, DUOX1, ADH1B, MIR124-2, ADIPOR1, DBH, VWF, ARRB1, FGF23, HTR1B,
IL4R, STAT4, GHSR, GRM5, XRCC4, MMP8, SNAI2, ALK, LRRK2, TTF1, PADI4, MBL2, ING4, CYP2B6, BDNF, HLA-DQA1, TIMP1, BRCA1, CXCL8, NOS3, ACP1, IL13, MTRR, IL1RN, PGF,
EGLN2, HP, VCAM1, FGG, RASSF1, ADRA2A, GPX1, CYP2C9, FLT1, SREBF2, TF, RETNLB, CTNNA2, AKT1, ZMYND10, CYP4F2, GSTM1, NFE2L2, ATM, IL5, XRCC1, EXO1, CCR1, CHN2, RHOA,
HINT1, LYZ, XRCC6, CXCR2, MYCL, SFTPA1, HSPA4, GCG, CDKN2A, ICAM1, HMOX1, PLEKHA1, MIR499A, MMP12, GOT1, AGT, MSH2, GPT, DRD2, IGF1, HTR2C, AHR, AHRR, FOXJ1, VEGFA,
TRIB1, MKI67, RGS17, INS, SIRT1, CYP2C19, CHRNB2, MIR106B, CYP2C8, CAT, GSTT1, FAS, HTR2A, UGT2B10, NR3C1, HHIP, HERC5, ERCC2, ERCC1, EPB41, IGF2, FTO, CHRNA4, JUN, GCLC,
MMP2, NBN, CGB3, PARP1, HLA-A, PENK, KMT2A, F5, UGT1A7, SFTPD, TLR2, TRIB3, WFDC2, EPHA2, MAOA, IL15, MMP9, LTA, ERCC6, C3, CRYGD, TCF3, PTEN, ANGPT2, PAPPA,
ARRB2, GNAS, HRAS, NRXN3, ANXA6, HSD11B1, CD14, GCKR, OLR1, COMT, CALY, ACE, KRAS, FPR1, CYP11B2, OPRM1, HDAC2, ELAVL2, PROKR1, TNFRSF1B, ARMS2, WWC1, DRD4, CYP2D6, AVP,
CCDC38, HLA-DRB1, ICOSLG, AKR1B10, FBXO32, ITLN1, CCL18, SSTR3, ITGA2B, TFRC, BAP1, PTPN11, DRD3, CHRNB4, OGG1, L1RE1, CLU, FCGR3B, NR3C2, GSK3B, F2RL3, APEX1, SPP1, GGT1, TPH1,
TYMS, EGR1, CSMD1, MTR, CCN1, VKORC1, PTGS2, HNF1A, NOS2, RAD23B, HTRA1, ALDH2, CRP, SERPINA1, NQO1, MSX1, GSTP1, C5, SNCA, CHRNB3, GRPR, LCT, SFTPB, CYP2A6, AGTR1,
APOC3, BST1, MUC4, C4B, SLC6A4, GSTO2, HCRT, ELANE, GRM7, HTR4, RECK, CHFR, ADIPOQ, CNR1, ADRB2, MAOB, CDH13, HPRT1, GSTM3, TNIP1, MAPT, SERPINE1, EPHX2, MSTN, CCR5,
LPL, ANKK1, CEACAM5, CYP1B1, MTHFD1, CCK, TTC12, MMP1, APOC1, KDM4C, TP53, MIR144, CYP2A13, ACAN, TNFSF10, BRAF, ALOX5AP, IL10, TCF4, SLC6A2, CHRNA6, IL17A, POR, PTGS1, TNF,
ESR1, NAT2, PON1, MPO, RNASE3, AMH, COL2A1, NCOA3, VDR, FLG, CDH1, RBP4, RUNX3, TP63, ERCC4, PPARG, HFE, MIR146A, DAPK1, FGFR3, NRXN1, CFH, LEP, CDKN1A, ERBB2,
CCND1, TCF7L2, IL17F, VHL, GRID2, MUTYH, PTGER4, PTGES, DNMT1, SULT1A1, XRCC3, CYP2E1, FMO3, RHD, ADM, MTHFR, GAD1, GSTA1, APOE, TPH2, ADAM33, CYP1A1, CHRNA3, HIF1A, MIR9-3,
NR1I3, KCTD8, VEGFC, UCP2, FHIT, HSPB1, CSTA, EPHX1, RCBTB1, GSTM4, SLC6A3, FOXO3, ALDH1B1, VASP, CHRNA5, CYP1A2, NOD2, XPC, HEXB, HSP90AA1, FOS, APC, ADAMTS13, RPA1, SSBP2,
NAT1, YWHAG, ABCB1, ADAM17, CYP3A4, APOA1, THBD, EPO, HSPA1A, CYBA, P4HA1, GSTK1, DUOX2, IL6, CDC6, LRP8, TGFB1, TSLP, SMARCA2, IFNG, CHRNA9, PTPN22, HLA-DQB1, MGMT, GHR,
HYKK, RARB, MIR140, CHAT, SOD2, EGFR, CST3, MLH1, PRKN, RACK1
